# taurinuria

Organism: Mus musculus
Source: Mouse Genome Informatics, Mammalian Phenotype annotations of single-gene genotypes

excretion of excessive amounts of taurine in the urine

Genes whose perturbation gives this phenotype (1):
- Mocs1 (molybdenum cofactor synthesis 1): Mocs1<tm1Jre>/Mocs1<tm1Jre> PMID:12471057

Identifier: MP:0020405
Synonyms: increased urinary taurine level; increased urine taurine level
Parent terms: is a aminoaciduria; is a increased taurine level
